Organism: Homo sapiens
Source: Harmonizome dataset GWASdb SNP-Phenotype Associations
Set type: phenotype
Association: gene-phenotype associations by manual GWAS curation
Measurement: genetic association by data aggregation from genome-wide association and other genetic association studies

Genes (44):
- HBB (hemoglobin subunit beta)
- OR51F1 (olfactory receptor family 51 subfamily F member 1)
- OR51B5 (olfactory receptor family 51 subfamily B member 5)
- ABO (ABO, alpha 1-3-N-acetylgalactosaminyltransferase and alpha 1-3-galactosyltransferase)
- ATP2B4 (ATPase plasma membrane Ca2+ transporting 4)
- CDH13 (cadherin 13)
- POMGNT2 (protein O-linked mannose N-acetylglucosaminyltransferase 2 (beta 1,4-))
- ZNF804A (zinc finger protein 804A)
- DDC (dopa decarboxylase)
- NR1I2 (nuclear receptor subfamily 1 group I member 2)
- OR51E2 (olfactory receptor family 51 subfamily E member 2)
- MAST2 (microtubule associated serine/threonine kinase 2)
- DIS3L2 (DIS3 like 3'-5' exoribonuclease 2)
- SLC24A3 (solute carrier family 24 member 3)
- PLXNA4 (plexin A4)
- MTHFD1L (methylenetetrahydrofolate dehydrogenase (NADP+ dependent) 1 like)
- CNNM1 (cyclin and CBS domain divalent metal cation transport mediator 1)
- PLEKHA6 (pleckstrin homology domain containing A6)
- PRKN (parkin RBR E3 ubiquitin protein ligase)
- FAM53B (family with sequence similarity 53 member B)
- CIAPIN1 (cytokine induced apoptosis inhibitor 1)
- MAML2 (mastermind like transcriptional coactivator 2)
- STON2 (stonin 2)
- WWOX (WW domain containing oxidoreductase)
- MEIS1 (Meis homeobox 1)
- MTMR10 (myotubularin related protein 10)
- HNMT (histamine N-methyltransferase)
- POLR2C (RNA polymerase II subunit C)
- TSHZ2 (teashirt zinc finger homeobox 2)
- STAC (SH3 and cysteine rich domain)
- HNRNPUL1 (heterogeneous nuclear ribonucleoprotein U like 1)
- OR13D1 (olfactory receptor family 13 subfamily D member 1)
- CHST11 (carbohydrate sulfotransferase 11)
- GABRG3 (gamma-aminobutyric acid type A receptor subunit gamma3)
- LRRTM4 (leucine rich repeat transmembrane neuronal 4)
- LOC648987
- RYR2 (ryanodine receptor 2)
- ZNF329 (zinc finger protein 329)
- HIVEP3 (HIVEP zinc finger 3)
- OPCML (opioid binding protein/cell adhesion molecule like)
- LOC400927
- LINC01587 (long independently transcribed non-coding RNA 1587)
- DCLK1 (doublecortin like kinase 1)
- DEPTOR (DEP domain containing MTOR interacting protein)

Gene set: vomiting
Forceful ejection of the contents of the stomach through the mouth by means of a series of involuntary spasmic contractions. (Human Phenotype Ontology, HP_0002013)
Link: http://jjwanglab.org/gwasdb/gwasdb2/gwasdb2/go_trait/HP:0002013
